# translation pathway

Organism: Homo sapiens
Source: Rat Genome Database Pathway Ontology annotations
Evidence codes: TAS traceable author statement

The series of events governing the processes whereby mRNA is translated into a polypeptide chain. Post-translational modifications often accompany the formation of the final, mature protein. Translation involves initiation, elongation and termination steps and is dependent upon the availability of aminoacyl-tRNA and mature ribosomes.

Genes annotated directly (78):
- FAU (FAU ubiquitin like and ribosomal protein S30 fusion): TAS PMID:23636399
- RPL10 (ribosomal protein L10): TAS PMID:23636399
- RPL10A (ribosomal protein L10a): TAS PMID:23636399
- RPL11 (ribosomal protein L11): TAS PMID:23636399
- RPL12 (ribosomal protein L12): TAS PMID:23636399
- RPL13 (ribosomal protein L13): TAS PMID:23636399
- RPL13A (ribosomal protein L13a): TAS PMID:23636399
- RPL14 (ribosomal protein L14): TAS PMID:23636399
- RPL15 (ribosomal protein L15): TAS PMID:23636399
- RPL17 (ribosomal protein L17): TAS PMID:23636399
- RPL18 (ribosomal protein L18): TAS PMID:23636399
- RPL18A (ribosomal protein L18a): TAS PMID:23636399
- RPL19 (ribosomal protein L19): TAS PMID:23636399
- RPL21 (ribosomal protein L21): TAS PMID:23636399
- RPL22 (ribosomal protein L22): TAS PMID:23636399
- RPL23 (ribosomal protein L23): TAS PMID:23636399
- RPL23A (ribosomal protein L23a): TAS PMID:23636399
- RPL24 (ribosomal protein L24): TAS PMID:23636399
- RPL26 (ribosomal protein L26): TAS PMID:23636399
- RPL27 (ribosomal protein L27): TAS PMID:23636399
- RPL27A (ribosomal protein L27a): TAS PMID:23636399
- RPL28 (ribosomal protein L28): TAS PMID:23636399
- RPL29 (ribosomal protein L29): TAS PMID:23636399
- RPL3 (ribosomal protein L3): TAS PMID:23636399
- RPL30 (ribosomal protein L30): TAS PMID:23636399
- RPL31 (ribosomal protein L31): TAS PMID:23636399
- RPL32 (ribosomal protein L32): TAS PMID:23636399
- RPL34 (ribosomal protein L34): TAS PMID:23636399
- RPL35 (ribosomal protein L35): TAS PMID:23636399
- RPL35A (ribosomal protein L35a): TAS PMID:23636399
- RPL36 (ribosomal protein L36): TAS PMID:23636399
- RPL36A (ribosomal protein L36a): TAS PMID:23636399
- RPL37 (ribosomal protein L37): TAS PMID:23636399
- RPL37A (ribosomal protein L37a): TAS PMID:23636399
- RPL38 (ribosomal protein L38): TAS PMID:23636399
- RPL39 (ribosomal protein L39): TAS PMID:23636399
- RPL4 (ribosomal protein L4): TAS PMID:23636399
- RPL5 (ribosomal protein L5): TAS PMID:23636399
- RPL6 (ribosomal protein L6): TAS PMID:23636399
- RPL7 (ribosomal protein L7): TAS PMID:23636399
- RPL7A (ribosomal protein L7a): TAS PMID:23636399
- RPL8 (ribosomal protein L8): TAS PMID:23636399
- RPL9 (ribosomal protein L9): TAS PMID:23636399
- RPLP0 (ribosomal protein lateral stalk subunit P0): TAS PMID:23636399
- RPLP1 (ribosomal protein lateral stalk subunit P1): TAS PMID:23636399
- RPLP2 (ribosomal protein lateral stalk subunit P2): TAS PMID:23636399
- RPS10 (ribosomal protein S10): TAS PMID:23636399
- RPS11 (ribosomal protein S11): TAS PMID:23636399
- RPS12 (ribosomal protein S12): TAS PMID:23636399
- RPS13 (ribosomal protein S13): TAS PMID:23636399
- RPS14 (ribosomal protein S14): TAS PMID:23636399
- RPS15 (ribosomal protein S15): TAS PMID:23636399
- RPS15A (ribosomal protein S15a): TAS PMID:23636399
- RPS16 (ribosomal protein S16): TAS PMID:23636399
- RPS17 (ribosomal protein S17): TAS PMID:23636399
- RPS18 (ribosomal protein S18): TAS PMID:23636399
- RPS19 (ribosomal protein S19): TAS PMID:23636399
- RPS2 (ribosomal protein S2): TAS PMID:23636399
- RPS20 (ribosomal protein S20): TAS PMID:23636399
- RPS21 (ribosomal protein S21): TAS PMID:23636399
- RPS23 (ribosomal protein S23): TAS PMID:23636399
- RPS24 (ribosomal protein S24): TAS PMID:23636399
- RPS25 (ribosomal protein S25): TAS PMID:23636399
- RPS26 (ribosomal protein S26): TAS PMID:23636399
- RPS27 (ribosomal protein S27): TAS PMID:23636399
- RPS27A (ribosomal protein S27a): TAS PMID:23636399
- RPS28 (ribosomal protein S28): TAS PMID:23636399
- RPS29 (ribosomal protein S29): TAS PMID:23636399
- RPS3 (ribosomal protein S3): TAS PMID:23636399
- RPS3A (ribosomal protein S3A): TAS PMID:23636399
- RPS4X (ribosomal protein S4 X-linked): TAS PMID:23636399
- RPS5 (ribosomal protein S5): TAS PMID:23636399
- RPS6 (ribosomal protein S6): TAS PMID:23636399
- RPS7 (ribosomal protein S7): TAS PMID:23636399
- RPS8 (ribosomal protein S8): TAS PMID:23636399
- RPS9 (ribosomal protein S9): TAS PMID:23636399
- RPSA (ribosomal protein SA): TAS PMID:23636399
- UBA52 (ubiquitin A-52 residue ribosomal protein fusion product 1): TAS PMID:23636399

Further genes annotated to more specific terms (152):
TCOF1, DIS3, GSPT1, RRP7A, RPS4Y2, EIF3J, DHX29, WDR36, NXT2, BMS1, UTP15, CSNK2A1, IMP3, XRN1, UTP18, PALS2, IMP4, EIF2B2, REXO1, TBL3, WDR75, UTP23, RPP30, CSNK1D, NOB1,
MPHOSPH10, XPO1, NUP88, DKC1, BOP1, NOP10, RIOK3, EIF3A, PNO1, RPP40, LTV1, POP5, AFG2A, EIF4H, EEF1A1, UTP14C, UTP4, RPS4Y1, ETF1, XPO5, EIF1, FBL, DDX10, EIF4B, TAF9,
GNL2, NXF2, SBDS, C1D, NUP214, EIF2S2, LSG1, NXF5, NVL, CSNK2A2, RNR2, NHP2, EIF3D, EIF2S3, NXF1, UTP6, EIF3G, EIF3M, NXF2B, HEATR1, RRP12, HBS1L, DHX15, EIF5, EIF2B1,
WDR43, NOP56, NAT10, PRKCB, EIF4A2, DDX56, CSNK1E, EFL1, EIF1AX, XRN2, NXF3, GTPBP4, DDX18, EEF1B2, EIF6, EIF3F, ERI1, DROSHA, NOL12, PELO, PWP2, RCL1, EIF3H, FCF1, NXT1,
PES1, EIF3I, RPP38, RACK1, EIF2S1, POP7, GNL3, EIF4G1, DDX24, EIF5B, ABCE1, GNL3L, EIF4E, BYSL, EMG1, RAN, EIF3K, WDR3, POP4, EIF3L, NOL6, EIF3B, DHX37, RBM28, EIF2B5,
UTP14A, EIF2B3, REXO1L1P, NOP58, REXO2, NR4A2, POP1, EXOSC10, EIF4G2, CSNK2B, NMD3, EIF3C, EIF3E, PABPC1, RIOK1, RPS27L, MDN1, GAR1, RPP25, MTREX, RIOK2, EIF2B4, PDCD11, EXOSC5, EEF2,
EIF4A1, SNU13

Identifier: PW:0000101
Parent terms: is a pathway pertinent to DNA replication and repair, cell cycle, maintenance of genomic integrity, RNA and protein biosynthesis
Child terms with annotated genes: translation initiation pathway (34); translation elongation pathway (3); translation termination pathway (5); ribosome biogenesis pathway (188)
